Organism: Homo sapiens
Source: ChEA3 tissue library, brain
Content: genes co-expressed with the factor in samples of this tissue

Co-expressed genes (300):
VDAC1P9, KRT18P36, MED15P6, KRT84, TEAD1, FAT1, IQGAP1, SEPTIN2, CTNND1, EIF4G2, ZNF547, CCNA1, CALU, CTNNA1, FNDC3B, LAMC1, SLC38A2, CD164, YAP1, XPO1, DDX3X, HMGA2, KIRREL1, CTNNB1, NOTCH2,
PRKDC, RACGAP1, TCF12, VCL, MEX3C, ADAT2, RBM22P1, HIF1A, LAMB1, SLAMF1, FSTL1, RP11-481N16.1, EIF3E, NRP2, HEG1, TFRC, LRRN1, FLNA, SP3, CLIC4, FBN2, NONO, NEDD1, PTAR1, MSN,
IARS1, ADAM9, TMBIM6, ABCA1, NUP107, CHST3, LTBP1, ADAM10, PLS3, GPC6, SUCO, CCNG1, S100A11, ZNF532, NUP205, NEMP1, TOP2A, CDK6, LAPTM4A, SF3B1, NCAPD2, TMEM123, PRKD3, TMEM167A, CA12,
ANTXR1, TP53INP1, FOXM1, FREM2, IPO7, CBX5, PDGFC, RPL39, H3-7, CORO1C, CNOT1, OR2B6, RPS3A, TUBB, PTPN13, HMGCS1, MKI67, SKIC3, LRATD2, FLNB, EXOC5, PTK7, SH3BP4, SMC4, CEMIP2,
NDC1, COPB2, TMPO, SH3PXD2B, TNPO1, DHX15, PAICS, MORF4L1, SEMA6A, HMGN4, STT3A, STT3B, ZKSCAN8, BMPR1A, TNKS2, IL17RD, POGZ, HSP90B1, NT5DC2, COPB1, WEE1, EIF4B, XPOT, SVIL, P4HA1,
TRIM28, PPP1CC, PAPOLA, G3BP1, CAP1, DLG5, USP9X, HNRNPF, CDK1, SELENON, EEF1G, KIF20B, KIF22, PTGFRN, BZW1, ARL5B, SALL2, ARF4, PRIM2, LGR4, KDM3B, GDI2, CANX, UBR5, EZR,
LIMA1, RPL7, SRSF6, CSE1L, PXDN, GNG12, HAT1, CSDE1, ABCE1, ITGB1, ZNF217, GPC4, ADAMTS9, RP11-572P18.1, GCN1, ECT2, SMCHD1, ROBO1, SLC16A1, RBM12, PPIB, ACTR3, NUP37, LAMA4, BRAFP1,
TRIB2, ZNF292, RFWD3, RPS2P5, SRSF1, DDX17, BCLAF1, AJUBA, ARHGAP29, SALL3, PRC1, CCDC80, SOX9, SEPTIN11, BEND3P1, ERBB2, ARID1A, TTK, ANKRD20A18P, RRM1, FABP7, CD46, ILK, FNBP1L, SEC31A,
ZNF436, CENPI, GANAB, HSPG2, ANXA1, REST, AHCTF1, CMTM6, NYNRIN, ADGRL2, SPRY1, TASOR, EIF4EBP2, ETV4, MIB1, TRAM2, SEC24D, BUB1B, ZMYM4, PTPRZ1, TANC1, ACLY, MED13, CALR, FBXL7,
SEMA5A, CHD1, WDR75, NRAS, DNAJC13, ADAMTS12, VCAN, IVNS1ABP, DUSP6, POGLUT3, IGF2R, SET, RC3H2, PDIA3, ATL3, KIF14, CCDC14, MYO1B, PLOD2, CPD, CPNE3, CKS2, COL5A2, ROCK1, SEC61A1,
LARP4, ANXA5, GPX8, KDM2B, PALM2AKAP2, CKAP5, IGF1R, RAVER1, POLR2B, TOP2B, FAM114A1, DAB2, POTEC, PTPRG, MRPL2P1, NOTCH3, RND3, C6orf62, TEAD3, ZNF664, WDFY1, RP11-384K6.6, ITGB5, WAPL, RP11-416K24.1,
ZNF285CP, DDX5, AFDN, GNAI3, CCNG1P1, HEATR5A, MMADHC, IGF2BP3, IDH1, LRP6, TJP1, COL4A5, MYO1E, TXNDC9, CNGB1, ATP13A3, DCBLD2, OR9K1P, CHD9, NDC80, HDLBP, WWTR1, ACTB, QSER1, CNN2

Transcription factor: SP1 (Sp1 transcription factor)
